GO term: regulation of chromosome separation
Species: Danio rerio
Database: Gene Ontology annotations
Description: Any process that modulates the frequency, rate or extent of chromosome separation.
Identifier: GO:1905818
Parent terms: is a regulation of chromosome segregation
Regulates: regulates chromosome separation
Child terms with annotated genes: regulation of mitotic sister chromatid separation (15); regulation of meiotic chromosome separation (1); negative regulation of chromosome separation (11); positive regulation of chromosome separation (2)
Aspect: biological process
Evidence codes: IBA biological aspect of ancestor

Genes annotated directly (1):
- csnk2a2b (casein kinase 2 alpha 2b): involved in, IBA

Further genes annotated to more specific terms (15):
zwilch, fbxo5, spdl1, ttk, znf207b, znf207a, bub1ba, anapc7, anapc5, tex14, bub1, bub1bb, kntc1, ndc80, anapc15
